# Mesenchymal Cell Breast Human

Organism: Homo sapiens
Source: Enrichr library CellMarker 2024
Set type: marker genes of a cell type
Resource: http://bio-bigdata.hrbmu.edu.cn/CellMarker/

Genes (27):
- PTK2 (protein tyrosine kinase 2)
- CDH2 (cadherin 2)
- VIM (vimentin)
- SPARC (secreted protein acidic and cysteine rich)
- FBN1 (fibrillin 1)
- CEL (carboxyl ester lipase)
- PDGFRB (platelet derived growth factor receptor beta)
- SNAI1 (snail family transcriptional repressor 1)
- FBLN5 (fibulin 5)
- ECM1 (extracellular matrix protein 1)
- TGFBR2 (transforming growth factor beta receptor 2)
- MMP2 (matrix metallopeptidase 2)
- EGFR (epidermal growth factor receptor)
- MCAM (melanoma cell adhesion molecule)
- PLAT (plasminogen activator, tissue type)
- TWIST1 (twist family bHLH transcription factor 1)
- ZEB2 (zinc finger E-box binding homeobox 2)
- CD44 (CD44 molecule (IN blood group))
- THY1 (Thy-1 cell surface antigen)
- FN1 (fibronectin 1)
- CD59 (CD59 molecule (CD59 blood group))
- ZEB1 (zinc finger E-box binding homeobox 1)
- TIMP1 (TIMP metallopeptidase inhibitor 1)
- MSN (moesin)
- TGFB1 (transforming growth factor beta 1)
- CTSC (cathepsin C)
- ETS1 (ETS proto-oncogene 1, transcription factor)
